P-TEFb complex binding
Bos taurus, Gene Ontology annotations

Binding to a P-TEFb complex.

Identifier: GO:0106140
Parent terms: is a protein-containing complex binding
Aspect: molecular function
Evidence codes: IBA biological aspect of ancestor; IEA electronic annotation

Genes annotated directly (3):
- HEXIM1 (HEXIM P-TEFb complex subunit 1): enables, IEA
- TAF7 (TATA-box binding protein associated factor 7): enables, IEA
- JMJD6 (jumonji domain containing 6, arginine demethylase and lysine hydroxylase): enables, IBA
